# epidermal shedding

Organism: Caenorhabditis elegans
Source: WormBase phenotype annotations

Animals shed fragments of epidermis into the surrounding environment, unlike controls. In embryos, these fragments can be seen in the extra-embryonic space.

Genes whose perturbation gives this phenotype (1):
- lpr-3 (Lipocalin domain-containing protein): (allele) WBPaper00052963

Identifier: WBPhenotype:0002635
Parent terms: is a epithelial system development variant
